MP_ENLARGED_OTOLITHS
Mus musculus, MSigDB 2026.2.Mm, Mammalian Phenotype Ontology

increased average size of the crystalline calciferous particles adhering to the otolithic membrane

Exact source: MP:0003143

Members (9):
S1pr2, Kit, Oc90, Pcdh15, Tecta, Atg5, Zeb1, Atg4b, Slc26a4
